GO term: negative regulation of protein import into nucleus
Species: Macaca mulatta
Database: Gene Ontology annotations
Description: Any process that stops, prevents, or reduces the frequency, rate or extent of the movement of proteins from the cytoplasm into the nucleus.
Identifier: GO:0042308
Synonyms: down regulation of protein import into nucleus; down-regulation of protein import into nucleus; downregulation of protein import into nucleus; negative regulation of protein import into cell nucleus; negative regulation of protein transport from cytoplasm to nucleus; negative regulation of protein-nucleus import
Parent terms: is a regulation of protein import into nucleus; is a negative regulation of nucleocytoplasmic transport; is a negative regulation of intracellular protein transport; is a negative regulation of protein localization to nucleus
Regulates: negatively regulates protein import into nucleus
Aspect: biological process
Evidence codes: IEA electronic annotation; ISS sequence or structural similarity

Genes annotated directly (1):
- APOD (apolipoprotein D): involved in, IEA; ISS

Genes annotated directly: involved in, IEA (9):
- MDFIC (MyoD family inhibitor domain containing)
- NFKBIA (NFKB inhibitor alpha)
- FERMT1 (FERM domain containing kindlin 1)
- YWHAE (tyrosine 3-monooxygenase/tryptophan 5-monooxygenase activation protein epsilon)
- RAB23 (RAB23, member RAS oncogene family)
- YWHAB (tyrosine 3-monooxygenase/tryptophan 5-monooxygenase activation protein beta)
- CD36 (CD36 molecule)
- UFM1 (ubiquitin fold modifier 1)
- CHP1 (calcineurin like EF-hand protein 1)
